microgliosis
Rattus norvegicus, Rat Genome Database, Mammalian Phenotype annotations

a proliferation or spread of microglia in the area of a degenerative lesion or damaged tissue

Identifier: MP:0008918
Parent terms: is a abnormal microglial cell morphology; is a gliosis

Genes whose perturbation gives this phenotype (2):
- Atm (ATM serine/threonine kinase): PMID:28007901
- Slc9a6 (solute carrier family 9 member A6): PMID:34928329
